Organism: Homo sapiens
Source: miEAA, miRTarBase mature

microRNAs (27):
hsa-miR-1180-5p, hsa-miR-1225-3p, hsa-miR-1237-3p, hsa-miR-1248, hsa-miR-146b-3p, hsa-miR-3182, hsa-miR-339-5p, hsa-miR-423-3p, hsa-miR-4421, hsa-miR-4433b-5p, hsa-miR-4632-3p, hsa-miR-4667-3p, hsa-miR-4707-3p, hsa-miR-4725-5p, hsa-miR-4743-3p, hsa-miR-5699-3p, hsa-miR-593-3p, hsa-miR-6779-3p, hsa-miR-6808-3p, hsa-miR-6818-3p, hsa-miR-6845-3p, hsa-miR-6868-3p, hsa-miR-6888-3p, hsa-miR-6895-3p, hsa-miR-7108-3p,
hsa-miR-7114-3p, hsa-miR-7973

microRNA set: SZT2
